# interleukin-5 receptor activity

Organism: Gallus gallus
Source: Gene Ontology annotations
Aspect: molecular function
Evidence codes: IEA electronic annotation

Combining with interleukin-5 and transmitting the signal from one side of the membrane to the other to initiate a change in cell activity.

Genes annotated directly (1):
- IL5RA (interleukin 5 receptor subunit alpha): enables, IEA

Identifier: GO:0004914
Synonyms: IL-5 receptor activity; IL-5R
Parent terms: is a cytokine receptor activity
